Organism: Homo sapiens
Source: miEAA, miRWalk GO mature

microRNAs (15):
- hsa-miR-203a-3p
- hsa-miR-30a-5p
- hsa-miR-215-5p
- hsa-miR-200c-3p
- hsa-miR-224-5p
- hsa-let-7b-5p
- hsa-miR-335-5p
- hsa-let-7e-5p
- hsa-miR-1-3p
- hsa-miR-101-3p
- hsa-miR-615-3p
- hsa-miR-26b-5p
- hsa-miR-199a-5p
- hsa-miR-27b-3p
- hsa-miR-145-5p

microRNA set: GO0090184 positive regulation of kidney development
